monoatomic ion channel activity
Schizosaccharomyces pombe, Gene Ontology annotations

Enables the facilitated diffusion of a monoatomic ion (by an energy-independent process) by passage through a transmembrane aqueous pore or channel without evidence for a carrier-mediated mechanism. May be either selective (it enables passage of a specific ion only) or non-selective (it enables passage of two or more ions of same charge but different size).

Identifier: GO:0005216
Parent terms: is a monoatomic ion transmembrane transporter activity; is a channel activity
Child terms with annotated genes: voltage-gated monoatomic ion channel activity (3); monoatomic anion channel activity (2); monoatomic cation channel activity (28); mechanosensitive monoatomic ion channel activity (5); ligand-gated monoatomic ion channel activity (3)
Aspect: molecular function
Evidence codes: IEA electronic annotation

Genes annotated directly (1):
- cch1 (calcium channel protein Cch1): enables, IEA

Further genes annotated to more specific terms (29):
- atp1 (F1F0 ATP synthase subunit alpha)
- atp14 (F1-ATPase subunit H)
- atp15 (F0-ATPase epsilon subunit Atp15)
- atp16 (F1-ATPase delta subunit atp16)
- atp17 (F0-ATPase subunit F)
- atp18 (F0-ATPase subunit J)
- atp19 (F0-ATPase subunit K)
- atp2 (F1F0 ATP synthase subunit beta)
- atp20 (F0-ATPase subunit G)
- atp3 (F1-ATPase gamma subunit atp3)
- atp4 (F0-ATPase subunit atp4)
- atp5 (F0-ATPase delta subunit atp5)
- atp6 (ATP synthase F0 subunit 6)
- atp7 (F0-ATPase subunit D)
- atp8 (ATP synthase F0 subunit 8)
- atp9 (ATP synthase F0 subunit 9)
- bxi1 (BAX inhibitor family protein Bxi1)
- msy1 (MS ion channel protein 1)
- msy2 (MS ion channel protein 2)
- pkd2 (plasma membrane TRP-like calcium ion channel Pkd2)
- por1 (voltage-dependent anion channel protein)
- rsn1 (Ca(2+) transporter Rsn1)
- SPOM_SPAC24H6.13 (Ca(2+) transporter)
- SPOM_SPAC2G11.09 (Ca(2+) transporter)
- SPOM_SPBC1652.02 (APC amino acid transporter)
- SPOM_SPBC19C7.11 (ClC chloride channel)
- tim11 (F0-ATPase subunit E)
- trp1322 (TRP-like ion channel protein)
- yam8 (plasma membrane stretch-activated calcium ion channel Yam8)
